Organism: Homo sapiens
Source: PathWhiz, Enrichment Map gene sets

Genes (10):
ABCC8, GCG, CACNA2D2, SCN5A, CACNA1A, SLC2A2, SNTA1, SNTB2, CACNB1, SNTB1

Pathway: Pancreas Function - Alpha Cell
Identifier: PW122296
